# mitochondrial ribosome

Organism: Canis lupus familiaris
Source: Gene Ontology annotations
Aspect: cellular component
Evidence codes: IBA biological aspect of ancestor; IEA electronic annotation

A ribosome found in the mitochondrion of a eukaryotic cell; contains a characteristic set of proteins distinct from those of cytosolic ribosomes.

Genes annotated directly (2):
- MRPL20 (mitochondrial ribosomal protein L20): is active in, IBA
- A0A8I3N0W2: is active in, IBA

Genes annotated directly: is active in, IBA | located in, IEA (4):
A0A8I3RRS8, A0A8I3S5U4, MRPL48, MRPL57

Genes annotated directly: located in, IEA (9):
CHCHD1, DAP3, MRPL13, MRPL40, MRPL47, MRPL51, MRPS15, MTG1, MTG2

Further genes annotated to more specific terms (68):
A0A8I3N334, A0A8I3N464, A0A8I3NDK1, A0A8I3NG76, A0A8I3PV32, A0A8I3PY96, A0A8I3S0L7, A0A8I3S5D6, GADD45GIP1, LOC119868860, LOC119868876, METTL17, MRPL10, MRPL11, MRPL12, MRPL15, MRPL16, MRPL18, MRPL19, MRPL2, MRPL22, MRPL23, MRPL24, MRPL27, MRPL28,
MRPL3, MRPL30, MRPL32, MRPL35, MRPL36, MRPL37, MRPL38, MRPL39, MRPL4, MRPL41, MRPL42, MRPL43, MRPL44, MRPL46, MRPL49, MRPL50, MRPL52, MRPL54, MRPL55, MRPL58, MRPL9, MRPS11, MRPS12, MRPS14, MRPS17L,
MRPS18A, MRPS18B, MRPS18C, MRPS2, MRPS21, MRPS22, MRPS25, MRPS26, MRPS27, MRPS28, MRPS30, MRPS31, MRPS34, MRPS35, MRPS5, MRPS7, MRPS9, NSUN3

Identifier: GO:0005761
Parent terms: is a organellar ribosome; part of mitochondrial matrix
Child terms with annotated genes: mitochondrial large ribosomal subunit (49); mitochondrial small ribosomal subunit (27)
